Charcot-Marie-Tooth disease type 2
Homo sapiens, Alliance of Genome Resources disease annotations

A Charcot-Marie-Tooth disease characterized by abnormalities in the axon of the peripheral nerve cell.

Identifier: DOID:0050539
Synonyms: Charcot-Marie-Tooth disease, type II; Charcot-Marie-Tooth, type 2; hereditary motor and sensory neuropathy Guadalajara neuronal type; hereditary motor and sensory neuropathy Okinawa type; hereditary motor and sensory neuropathy type 2; hereditary motor and sensory neuropathy type II
Parent terms: is a Charcot-Marie-Tooth disease
Child terms with annotated genes: Charcot-Marie-Tooth disease axonal type 2JJ (1); Charcot-Marie-Tooth disease type 2KK (1); Charcot-Marie-Tooth disease type 2B1 (1); Charcot-Marie-Tooth disease type 2J (1); Charcot-Marie-Tooth disease type 2I (1); Charcot-Marie-Tooth disease type 2B (1); Charcot-Marie-Tooth disease axonal type 2T (1); Charcot-Marie-Tooth disease type 2R (1); Charcot-Marie-Tooth disease, axonal type 2W (2); Charcot-Marie-Tooth disease axonal type 2F (1); Charcot-Marie-Tooth disease type 2D (1); Charcot-Marie-Tooth disease type 2E (1); Charcot-Marie-Tooth disease axonal type 2K (2); Charcot-Marie-Tooth disease type 2Y (1); Charcot-Marie-Tooth disease axonal type 2P (1); Charcot-Marie-Tooth disease axonal type 2Q (1); Charcot-Marie-Tooth disease axonal type 2S (1); Charcot-Marie-Tooth disease axonal type 2U (1); Charcot-Marie-Tooth disease axonal type 2L (3); Charcot-Marie-Tooth disease axonal type 2O (1); Charcot-Marie-Tooth disease axonal type 2X (1); Charcot-Marie-Tooth disease axonal type 2N (1); Charcot-Marie-Tooth disease axonal type 2V (1); Charcot-Marie-Tooth disease type 2B2 (1); Charcot-Marie-Tooth disease axonal type 2CC (1); Charcot-Marie-Tooth disease axonal type 2Z (1); Charcot-Marie-Tooth disease axonal type 2C (2); autosomal dominant distal hereditary motor neuronopathy 2 (3); Charcot-Marie-Tooth disease type 2DD (6); Charcot-Marie-Tooth disease type 2EE (1); Charcot-Marie-Tooth Disease, Type 2A (3)
Evidence codes: IAGP association of genotype and phenotype; IEA electronic annotation

Associated genes (7):
- COX18 (cytochrome c oxidase assembly factor COX18): implicated, IAGP
- DARS2 (aspartyl-tRNA synthetase 2, mitochondrial): implicated, IAGP
- GARS1 (glycyl-tRNA synthetase 1): implicated via orthology, IEA based on GlyRS (Dme), gars1 (Dre)
- INSC (INSC spindle orientation adaptor protein): implicated via orthology, IEA based on insc (Dme)
- MFN1 (mitofusin 1): implicated via orthology, IEA based on Marf (Dme)
- MFN2 (mitofusin 2): implicated, IAGP PMID:15064763; IAGP PMID:22206013 | implicated via orthology, IEA based on Marf (Dme), mfn2 (Dre)
- RAB7A (RAB7A, member RAS oncogene family): implicated via orthology, IEA based on Rab7 (Dme)

Further genes annotated to more specific terms (36):
- MPZ (myelin protein zero)
- NEFH (neurofilament heavy chain)
- ATP12A (ATPase H+/K+ transporting non-gastric alpha2 subunit)
- NAGLU (N-acetyl-alpha-glucosaminidase)
- SPG11 (SPG11 vesicle trafficking associated, spatacsin)
- LRSAM1 (leucine rich repeat and sterile alpha motif containing 1)
- MME (membrane metalloendopeptidase)
- ATP1A2 (ATPase Na+/K+ transporting subunit alpha 2)
- GDAP1 (ganglioside induced differentiation associated protein 1)
- IGHMBP2 (immunoglobulin mu DNA binding protein 2)
- TRPV4 (transient receptor potential cation channel subfamily V member 4)
- ATP4A (ATPase H+/K+ transporting subunit alpha)
- HSPB1 (heat shock protein family B (small) member 1)
- AARS1 (alanyl-tRNA synthetase 1)
- ARHGAP19 (Rho GTPase activating protein 19)
- JPH1 (junctophilin 1)
- BAG3 (BAG cochaperone 3)
- CRYAB (crystallin alpha B)
- ATP1A3 (ATPase Na+/K+ transporting subunit alpha 3)
- DHTKD1 (dehydrogenase E1 and transketolase domain containing 1)
- DYNC1H1 (dynein cytoplasmic 1 heavy chain 1)
- TRIM2 (tripartite motif containing 2)
- MPV17 (mitochondrial inner membrane protein MPV17)
- PNKP (polynucleotide kinase 3'-phosphatase)
- HSPB8 (heat shock protein family B (small) member 8)
- MORC2 (MORC family CW-type zinc finger 2)
- ATP1A1 (ATPase Na+/K+ transporting subunit alpha 1)
- HARS1 (histidyl-tRNA synthetase 1)
- HARS2 (histidyl-tRNA synthetase 2, mitochondrial)
- VCP (valosin containing protein)
- KIF1B (kinesin family member 1B)
- LMNA (lamin A/C)
- NEFL (neurofilament light chain)
- CRYAA (crystallin alpha A)
- MARS1 (methionyl-tRNA synthetase 1)
- ATP1A4 (ATPase Na+/K+ transporting subunit alpha 4)
